# Elevated hemoglobin A1c

Organism: Homo sapiens
Source: Human Phenotype Ontology gene annotations

An increased concentration of hemoglobin A1c (HbA1c), which is the product of nonenzymatic attachment of a hexose molecule to the N-terminal amino acid of the hemoglobin molecule. This reaction is dependent on blood glucose concentration, and therefore reflects the mean glucose concentration over the previous 8 to 12 weeks. The HbA1c level provides a better indication of long-term glycemic control than one-time blood or urinary glucose measurements.

Genes with this phenotype in their diseases (29):
- ABCC8 (ATP binding cassette subfamily C member 8): MODY (ORPHA:552, frequent); maturity-onset diabetes of the young type 12 (OMIM:621196, 3/3); DEND syndrome (ORPHA:79134, very frequent)
- ALMS1 (ALMS1 centrosome and basal body associated protein): Alstrom syndrome (OMIM:203800, 1/1)
- APPL1 (adaptor protein, phosphotyrosine interacting with PH domain and leucine zipper 1): MODY (ORPHA:552, frequent); maturity-onset diabetes of the young type 14 (OMIM:616511, 5/13)
- BLK (BLK proto-oncogene, Src family tyrosine kinase): MODY (ORPHA:552, frequent)
- BLM (BLM RecQ like helicase): Bloom syndrome (OMIM:210900, 1/1)
- BSCL2 (BSCL2 lipid droplet biogenesis associated, seipin): congenital generalized lipodystrophy type 2 (OMIM:269700, 4/4)
- CEL (carboxyl ester lipase): MODY (ORPHA:552, frequent); maturity-onset diabetes of the young type 8 (OMIM:609812)
- CELA2A (chymotrypsin like elastase 2A): abdominal obesity-metabolic syndrome 4 (OMIM:618620, 7/17)
- DMXL2 (Dmx like 2): polyendocrine-polyneuropathy syndrome (OMIM:616113, 3/3)
- DNAJC3 (DnaJ heat shock protein family (Hsp40) member C3): juvenile-onset diabetes mellitus-central and peripheral neurodegeneration syndrome (OMIM:616192, 5/5)
- GCK (glucokinase): MODY (ORPHA:552, frequent); permanent neonatal diabetes mellitus 1 (OMIM:606176)
- HNF1A (HNF1 homeobox A): MODY (ORPHA:552, frequent)
- HNF4A (hepatocyte nuclear factor 4 alpha): MODY (ORPHA:552, frequent)
- INS (insulin): MODY (ORPHA:552, frequent); diabetes mellitus, permanent neonatal 4 (OMIM:618858)
- KCNJ11 (potassium inwardly rectifying channel subfamily J member 11): MODY (ORPHA:552, frequent); diabetes mellitus, transient neonatal, 3 (OMIM:610582, 4/4); maturity-onset diabetes of the young type 13 (OMIM:616329, 3/4); 1 more
- KLF11 (KLF transcription factor 11): MODY (ORPHA:552, frequent)
- LMNA (lamin A/C): familial partial lipodystrophy, Dunnigan type (OMIM:151660, 79/110)
- MTX2 (metaxin 2): mandibuloacral dysplasia progeroid syndrome (OMIM:619127, 1/7)
- NARS2 (asparaginyl-tRNA synthetase 2, mitochondrial): DEND syndrome (ORPHA:79134, very frequent)
- NEUROD1 (neuronal differentiation 1): MODY (ORPHA:552, frequent)
- NSMCE2 (NSE2 SUMO ligase component of SMC5/6 complex): Seckel syndrome 10 (OMIM:617253)
- PAX4 (paired box 4): MODY (ORPHA:552, frequent); maturity-onset diabetes of the young type 9 (OMIM:612225, 1/1)
- PDX1 (pancreatic and duodenal homeobox 1): MODY (ORPHA:552, frequent)
- PLAAT3 (phospholipase A and acyltransferase 3): lipodystrophy, familial partial, type 9 (OMIM:620683, 7/7)
- RNU6ATAC (RNA, U6atac small nuclear): Mendez-Johnson immunoneurologic syndrome (OMIM:621585, 3/3)
- SLC5A2 (solute carrier family 5 member 2): Familial renal glucosuria (ORPHA:69076)
- TRMT5 (tRNA methyltransferase 5): combined oxidative phosphorylation defect type 26 (OMIM:616539, 1/2)
- WRN (WRN RecQ like helicase): Werner syndrome (OMIM:277700, 2/2)
- YIPF5 (Yip1 domain family member 5): microcephaly, epilepsy, and diabetes syndrome 2 (OMIM:619278, 5/5)

Identifier: HP:0040217
Synonyms: Elevated glycated haemoglobin; Elevated glycated hemoglobin; Elevated glycosylated haemoglobin; Elevated glycosylated hemoglobin; Elevated haemoglobin A1c; Elevated HbA1c
Parent terms: is a Abnormal hemoglobin
